Relations of Homo sapiens TPCN1 in curated interaction databases, through Pathway Commons

TPCN1 interacts with C3orf52 (BioGRID) [PMID 33961781]; C5AR1 (BioGRID) [PMID 33961781]; CANX (BioGRID) [PMID 35271311]; CCDC47 (BioGRID) [PMID 35271311]; CMTM5 (BioGRID) [PMID 33961781]; DGCR2 (BioGRID) [PMID 33961781]; EFNA4 (BioGRID) [PMID 33961781]; GCGR (BioGRID) [PMID 33961781]; GPR17 (BioGRID) [PMID 33961781]; GPR173 (BioGRID) [PMID 33961781]; HAX1 (IntAct) [PMID 24188827]; HNF4A (BIND) [PMID 14988562]; LPAR1 (IntAct/BioGRID) [PMID 28514442, 33961781]; LPAR2 (BioGRID) [PMID 33961781]; LRRC52 (BioGRID) [PMID 33961781]; MTOR (IntAct) [PMID 23394946]; NIPAL1 (BioGRID) [PMID 33961781]; NPC1 (BioGRID) [PMID 33144569]; P2RY2 (BioGRID) [PMID 33961781]; PMEL (IntAct/BioGRID) [PMID 28514442, 33961781]; POPDC2 (BioGRID) [PMID 26186194, 33961781]; RIGI (BioGRID) [PMID 32513696]; SEC13 (BioGRID) [PMID 35271311]; TGOLN2 (BioGRID) [PMID 35696571]; TMC4 (BioGRID) [PMID 33961781].
TPCN1 interacts with TMEM171 (IntAct/BioGRID) [PMID 26186194, 28514442, 33961781]; TMEM9 (BioGRID) [PMID 33961781]; TNFRSF19 (IntAct/BioGRID) [PMID 28514442, 33961781]; TNFRSF1A (IntAct/BioGRID) [PMID 28514442, 33961781]; TOP3B (BioGRID) [PMID 35748872]; TPCN2 (IntAct) [PMID 21903581]; TSPAN15 (BioGRID) [PMID 33961781]; TTYH1 (BioGRID) [PMID 33961781].